# AT5G61620 binding targets (part 2 of 2)

Organism: Arabidopsis thaliana
Source: Plant Cistrome DAP-seq (O'Malley et al. 2016)
Assay: DAP-seq on PCR-amplified, unmethylated leaf genomic DNA
Peaks: 12433
Target rule: peak summit from 1,000 bp upstream to 200 bp downstream of the gene start

Genes with a peak near their start, continued:
AT4G17180, AT4G17240, AT4G17245, AT4G17250, AT4G17280, AT4G17350, AT4G17390, AT4G17453, AT4G17470, AT4G17486, AT4G17700, AT4G17720, AT4G17740, AT4G17760, AT4G17850, AT4G17940, AT4G18425, AT4G18440, AT4G18490, AT4G18500, AT4G18920, AT4G18950, AT4G18970, AT4G18975, AT4G19095,
AT4G19180, AT4G19190, AT4G19200, AT4G19460, AT4G19500, AT4G19570, AT4G19580, AT4G19830, AT4G19980, AT4G20210, AT4G20220, AT4G20450, AT4G20820, AT4G21140, AT4G21170, AT4G21215, AT4G21366, AT4G21445, AT4G21620, AT4G21902, AT4G21920, AT4G21970, AT4G22214, AT4G22280, AT4G22517,
AT4G22520, AT4G22660, AT4G22666, AT4G22750, AT4G22820, AT4G22840, AT4G22850, AT4G22960, AT4G23380, AT4G23460, AT4G23470, AT4G23590, AT4G23610, AT4G23720, AT4G24050, AT4G24170, AT4G24380, AT4G24600, AT4G24974, AT4G25170, AT4G25180, AT4G25210, AT4G25280, AT4G25690, AT4G25692,
AT4G25885, AT4G25940, AT4G26288, AT4G26540, AT4G26550, AT4G26555, AT4G26620, AT4G26870, AT4G26920, AT4G27130, AT4G27220, AT4G27290, AT4G27340, AT4G27450, AT4G27610, AT4G27700, AT4G27720, AT4G27810, AT4G28030, AT4G28080, AT4G28290, AT4G28397, AT4G28430, AT4G28690, AT4G28703,
AT4G28770, AT4G28775, AT4G28780, AT4G28990, AT4G29090, AT4G29120, AT4G29390, AT4G29415, AT4G29420, AT4G29520, AT4G29654, AT4G29710, AT4G29770, AT4G30000, AT4G30050, AT4G30060, AT4G30260, AT4G30470, AT4G30490, AT4G30500, AT4G30640, AT4G30680, AT4G30690, AT4G30910, AT4G30940,
AT4G31040, AT4G31050, AT4G31136, AT4G31330, AT4G31355, AT4G31420, AT4G31430, AT4G31510, AT4G31620, AT4G32060, AT4G32080, AT4G32250, AT4G32265, AT4G32342, AT4G32350, AT4G32375, AT4G32378, AT4G32470, AT4G32480, AT4G32765, AT4G32790, AT4G32950, AT4G32960, AT4G33110, AT4G33120,
AT4G33280, AT4G33660, AT4G33666, AT4G33700, AT4G33710, AT4G33930, AT4G33940, AT4G33945, AT4G34332, AT4G34380, AT4G34770, AT4G34810, AT4G35130, AT4G35200, AT4G35410, AT4G35530, AT4G35670, AT4G35725, AT4G35730, AT4G35750, AT4G36000, AT4G36230, AT4G36245, AT4G36268, AT4G36390,
AT4G36515, AT4G36590, AT4G36610, AT4G36790, AT4G36925, AT4G36980, AT4G37180, AT4G37190, AT4G37220, AT4G37250, AT4G37432, AT4G37440, AT4G37710, AT4G38060, AT4G38070, AT4G38370, AT4G38490, AT4G38640, AT4G38650, AT4G38670, AT4G38690, AT4G38730, AT4G38825, AT4G38840, AT4G38870,
AT4G38932, AT4G38940, AT4G39040, AT4G39470, AT4G39530, AT4G39610, AT4G39672, AT4G39675, AT4G39838, AT4G39986, AT4G40011, AT4G40042, AT4G40065, AT4G40070, AT4G40080, AT5G01420, AT5G01610, AT5G02000, AT5G02021, AT5G02160, AT5G02460, AT5G02650, AT5G02700, AT5G02710, AT5G02720,
AT5G02730, AT5G02920, AT5G02940, AT5G03140, AT5G03180, AT5G03310, AT5G03495, AT5G03560, AT5G03580, AT5G03590, AT5G04000, AT5G04010, AT5G04070, AT5G04390, AT5G04460, AT5G04480, AT5G04680, AT5G04860, AT5G04920, AT5G05113, AT5G05120, AT5G05190, AT5G05200, AT5G05210, AT5G05280,
AT5G05282, AT5G05360, AT5G05420, AT5G05435, AT5G05510, AT5G05710, AT5G05820, AT5G05960, AT5G05965, AT5G06020, AT5G06050, AT5G06165, AT5G06280, AT5G06330, AT5G06370, AT5G06380, AT5G06440, AT5G06490, AT5G06560, AT5G06610, AT5G06700, AT5G06740, AT5G06980, AT5G07170, AT5G07770,
AT5G07970, AT5G08050, AT5G08075, AT5G08180, AT5G08220, AT5G08390, AT5G08400, AT5G08520, AT5G08570, AT5G08580, AT5G09445, AT5G09510, AT5G10060, AT5G10110, AT5G10120, AT5G10150, AT5G10350, AT5G10460, AT5G10530, AT5G10540, AT5G10560, AT5G10580, AT5G10650, AT5G10900, AT5G10950,
AT5G11020, AT5G11225, AT5G11280, AT5G11325, AT5G11330, AT5G11340, AT5G11480, AT5G11500, AT5G11550, AT5G11700, AT5G11710, AT5G11880, AT5G12040, AT5G12060, AT5G12110, AT5G12880, AT5G12900, AT5G12950, AT5G12960, AT5G13200, AT5G13210, AT5G13825, AT5G13970, AT5G13980, AT5G14050,
AT5G14080, AT5G14105, AT5G14110, AT5G14370, AT5G14495, AT5G14510, AT5G14580, AT5G15140, AT5G15175, AT5G15220, AT5G15280, AT5G15320, AT5G15500, AT5G15510, AT5G15620, AT5G15853, AT5G16110, AT5G16140, AT5G16330, AT5G16375, AT5G16410, AT5G16420, AT5G16460, AT5G16470, AT5G16550,
AT5G16650, AT5G16680, AT5G16800, AT5G16860, AT5G16890, AT5G16900, AT5G16960, AT5G16990, AT5G17250, AT5G17500, AT5G17570, AT5G17850, AT5G17960, AT5G18250, AT5G18600, AT5G18630, AT5G18900, AT5G18940, AT5G19090, AT5G19151, AT5G19190, AT5G19270, AT5G19340, AT5G19473, AT5G19890,
AT5G19950, AT5G20030, AT5G20160, AT5G20180, AT5G20225, AT5G20580, AT5G20810, AT5G20860, AT5G20950, AT5G21030, AT5G21080, AT5G21090, AT5G21222, AT5G22280, AT5G22440, AT5G22520, AT5G22660, AT5G22700, AT5G22730, AT5G22760, AT5G22820, AT5G22920, AT5G22990, AT5G23405, AT5G23480,
AT5G23590, AT5G23600, AT5G23850, AT5G23950, AT5G23989, AT5G24070, AT5G24205, AT5G24210, AT5G24260, AT5G24340, AT5G24370, AT5G24480, AT5G24490, AT5G24570, AT5G24610, AT5G24650, AT5G24735, AT5G24760, AT5G24790, AT5G24890, AT5G24940, AT5G25310, AT5G25320, AT5G25400, AT5G25585,
AT5G25600, AT5G25754, AT5G25790, AT5G25850, AT5G26130, AT5G26146, AT5G26220, AT5G26250, AT5G26270, AT5G26300, AT5G26320, AT5G26617, AT5G26620, AT5G26673, AT5G26740, AT5G26800, AT5G27400, AT5G27410, AT5G27440, AT5G27530, AT5G27770, AT5G27790, AT5G27800, AT5G27850, AT5G27967,
AT5G28050, AT5G28150, AT5G28491, AT5G28500, AT5G28615, AT5G28740, AT5G29210, AT5G29560, AT5G30520, AT5G34828, AT5G34882, AT5G35090, AT5G35100, AT5G35170, AT5G35405, AT5G35430, AT5G35475, AT5G35480, AT5G35560, AT5G35698, AT5G35740, AT5G35810, AT5G35930, AT5G36925, AT5G36930,
AT5G37200, AT5G37230, AT5G37570, AT5G37610, AT5G37730, AT5G37960, AT5G38212, AT5G38290, AT5G38320, AT5G38440, AT5G38510, AT5G38790, AT5G38850, AT5G38940, AT5G39080, AT5G39535, AT5G39580, AT5G39630, AT5G39645, AT5G39730, AT5G40000, AT5G40100, AT5G40180, AT5G40460, AT5G40570,
AT5G40645, AT5G40945, AT5G41100, AT5G41320, AT5G41330, AT5G41690, AT5G41750, AT5G41960, AT5G42200, AT5G42440, AT5G42470, AT5G42490, AT5G42530, AT5G42560, AT5G42620, AT5G42670, AT5G43000, AT5G43020, AT5G43066, AT5G43310, AT5G43410, AT5G43490, AT5G43520, AT5G43535, AT5G43540,
AT5G43790, AT5G43830, AT5G44005, AT5G44080, AT5G44260, AT5G44306, AT5G44410, AT5G44520, AT5G44530, AT5G44565, AT5G44575, AT5G44660, AT5G44680, AT5G44690, AT5G44830, AT5G44860, AT5G44980, AT5G45440, AT5G45520, AT5G45630, AT5G45660, AT5G45950, AT5G45973, AT5G45990, AT5G46010,
AT5G46040, AT5G46430, AT5G46550, AT5G46560, AT5G46680, AT5G46770, AT5G46877, AT5G47160, AT5G47170, AT5G47380, AT5G47390, AT5G47440, AT5G47690, AT5G47900, AT5G48340, AT5G48370, AT5G48385, AT5G48440, AT5G48590, AT5G48760, AT5G48775, AT5G49120, AT5G49152, AT5G49170, AT5G49320,
AT5G49334, AT5G49440, AT5G49448, AT5G49525, AT5G49640, AT5G49710, AT5G49870, AT5G49920, AT5G50060, AT5G50270, AT5G50290, AT5G50310, AT5G50340, AT5G50345, AT5G51030, AT5G51105, AT5G51170, AT5G51180, AT5G51250, AT5G51390, AT5G51590, AT5G51680, AT5G51795, AT5G51970, AT5G52010,
AT5G52020, AT5G52130, AT5G52160, AT5G52700, AT5G52710, AT5G52780, AT5G52815, AT5G52820, AT5G52880, AT5G52940, AT5G53320, AT5G53330, AT5G53380, AT5G53540, AT5G53570, AT5G53592, AT5G53635, AT5G53750, AT5G53810, AT5G53830, AT5G53840, AT5G53960, AT5G54220, AT5G54350, AT5G54540,
AT5G54569, AT5G54585, AT5G54890, AT5G55132, AT5G55565, AT5G55570, AT5G55600, AT5G55640, AT5G55650, AT5G55690, AT5G55830, AT5G55855, AT5G55970, AT5G56040, AT5G56075, AT5G56100, AT5G56120, AT5G56325, AT5G56390, AT5G56400, AT5G56690, AT5G56700, AT5G56790, AT5G56800, AT5G56865,
AT5G56975, AT5G57035, AT5G57170, AT5G57181, AT5G57340, AT5G57400, AT5G57650, AT5G57655, AT5G57730, AT5G57770, AT5G57785, AT5G57885, AT5G57970, AT5G58030, AT5G58330, AT5G58340, AT5G58390, AT5G58720, AT5G58784, AT5G58787, AT5G59080, AT5G59130, AT5G59230, AT5G59330, AT5G59385,
AT5G59410, AT5G59650, AT5G59680, AT5G59700, AT5G59940, AT5G59960, AT5G60142, AT5G60400, AT5G60430, AT5G60460, AT5G60680, AT5G60760, AT5G60800, AT5G60930, AT5G61090, AT5G61290, AT5G61445, AT5G61540, AT5G61590, AT5G61620, AT5G61830, AT5G61835, AT5G62200, AT5G62290, AT5G62340,
AT5G62360, AT5G62570, AT5G62576, AT5G62750, AT5G62800, AT5G62900, AT5G63000, AT5G63070, AT5G63220, AT5G63250, AT5G63260, AT5G63480, AT5G63520, AT5G63740, AT5G63940, AT5G64110, AT5G64180, AT5G64250, AT5G64270, AT5G64380, AT5G64395, AT5G64400, AT5G64460, AT5G64820, AT5G65100,
AT5G65120, AT5G65180, AT5G65205, AT5G65207, AT5G65360, AT5G65370, AT5G65480, AT5G65570, AT5G65620, AT5G65660, AT5G65880, AT5G65900, AT5G65910, AT5G66053, AT5G66370, AT5G66430, AT5G66530, AT5G66535, AT5G66590, AT5G66710, AT5G66720, AT5G66940, AT5G67488, AT5G67510, AT5G67610,
AT5MAT, ATA20, ATAF1, ATB' ALPHA, ATCSLA09, ATERDJ2A, ATERDJ2B, ATG8E, ATG8F, ATGA2OX1, ATHM3, ATK1, AtkdsA1, ATKDSA2, ATL15, ATL4H, ATL9, ATM2, ATMAK3, ATMDAR2, ATMPK13, ATPD, ATPMEPCRB, ATRER1C1, ATS2,
ATSAC1, ATSIK, ATX1, ATXRCC1, AUG5, AUR2, AVP1, AXR1, AXR4, BAG6, BAM1, BAM4, BAS, BASS2, BBC1, BBD1, BBX12, BBX14, BBX17, BBX18, BBX21, BBX28, BBX29, BBX32, BCAT-1,
BCB, BETA-TIP, BGAL10, BGAL4, BGAL7, BGAL8, BGAL9, BGLU1, BGLU12, BGLU2, BGLU21, BGLU22, BGLU28, BGLU36, BGLU40, BGLU45, BGLU8, BHLH100, bHLH38, BI1, BIA1, BIN4, BIP1, BIR1, BKI1,
BLH6, BMY3, BON1, BRC1, BRCC36A, BRX-LIKE3, BSK11, BSK4, BT2, BT4, BT5, BTF3, BUB3.1, bZIP1, BZIP28, bZIP3, BZIP49, c-NAD-MDH1, CA1, CAB2, CAD9, CAMBP25, CAO, CAT1, CAT2,
CAT5, CB5-E, CBF1, CBF2, CBL9, CBP20, CCA1, CCC1, CcdA, CCL, CCOAMT, CCR1, CCR4, CDA1, CDC20.2, CDC27a, CDG1, CDKC2, CDPK19, CDS5, CDT1A, CEG, CEN2, CEP2, CFIM-25,
CGA1, CGL1, CHI, CHL, CHLM, CHR11, CHR17, CHUP1, CHX15, CHX17, CHX9, CID3, CID6, CID9, CIL, CIP4, CIP8, CIPK13, CIPK17, CIPK20, CIPK23, CIPK3, CK1, CKB2, ckl4,
CKX2, CKX6, CLC-A, CLC-E, CLE11, CLE2, CLE26, CLE3, CLE40, CLE42, CLO4, CLPP3, CLS, CM3, CML30, CML43, COL1, COL3, COR27, COR413-PM1, COX6B, CP12-2, CP33, CPFTSY, CPK16,
CPK27, CPK29, CPK31, CPN60A, CPN60B, Cpn60beta2, CPSF100, CPUORF47, CPUORF7, CRB, CRC, CRK, CRK28, CRK34, CRK42, CRLK1, CRU2, CRU3, CRY1, CRY2, CSI1, CSLB02, CSLB04, CSLB06, CSLG3,
CSR1, CSTF64, CSY1, CSY2, CSY3, CSY5, CWINV2, cwINV4, CXE13, CXE20, CXIP2, CYCA3;4, CYCB1;3, CYCD4;2, CYCP4;1, CYCP4;3, CYCT1;3, CYN, CYP38, CYP702A1, CYP705A32, CYP706A5, CYP706A7, CYP707A2, CYP709B3,
CYP71, CYP718, CYP71B12, CYP71B14, CYP71B16, CYP71B2, CYP71B3, CYP71B36, CYP71B4, CYP724A1, CYP72A7, CYP76C6, CYP77A5P, CYP77A6, CYP78A6, CYP79A2, CYP79C1, CYP79F1, CYP81D11, CYP81F4, CYP89A3, CYP89A6, CYP90D1, CYP94D2, CYP96A13,
CYP96A8, CYP96A9, CZF1, D2HGDH, D6PKL2, DAU2, DAZ1, DCAF1, DCL4, DDB1A, DEG10, DEG2, DEG4, DEK1, DELTA-TIP, DET1, DET3, DEX1, DFD, DGD1, DGR2, DHDPS2, DHNAT1, DHS, DIN10,
DIN11, DIN2, DIN4, DIP2, DIS2, DiT2.2, DL1B, DML2, DOF4.7, DOT3, DSEL, DTX35, DUR, DVL21, DWF4, DXR, EB1B, EBF2, ECI1, ECIP1, ECT4, EDA12, EDA3, EDA36, EDE1,
EDS1, EFS, EHD2, EID1, EIF2, EIF3B-2, EIF3G2, eIF6B, ELC, ELF6, ELI3-1, ELI3-2, ELO1, ELP2, EMB1030, emb1211, EMB1270, EMB1687, EMB1865, EMB1923, EMB2024, emb2184, EMB2219, emb2394, EMB2654,
EMB2730, EMB2743, emb2746, EMB2757, EMB2761, EMB2775, EMB2795, EMB3108, EMB3111, EMB3113, EMB3114, EMB3120, ENT1, ERD14, ERD15, ERD2, ERDL6, ERF1-3, ERF38, ERF73, ESK1, ESL1, ESP, ESP1, ETR1,
EXL5, EXLB1, EXO, EXO70D2, EXO70G2, EXPA21, EXPA5, F3H, F8H, FAD5, FAD8, FAS2, FBA4, FBA5, FBA6, FBA7, FBH3, FED A, Fes1C, FH4, FHL, FIB2, FIM5, FIP1, FK,
FKBP13, FLA10, FLA6, FLR1, FLS2, FLU, FNR1, FOLK, FRA3, FRO1, FRO5, FRO6, FRO7, FSD1, FTRA2, FTSH12, FUT10, FUT11, FUT13, FYPP1, G1, G18F, G6PD1, GA20OX4, GA20OX5,
GAE6, GalAK, GALK, GAPA, GAPA-2, GASA4, GAT1_2.1, GATA10, GATA3, GATA5, GATA7, GATB, GATL3, GAUT9, GBF1, GBF2, GCH, GCS1, GDC1, GDPD2, GDPD3, GDPD6, GDU5, GER3, GEX2,
GGPS1, GH3.9, GH9B11, GH9B13, GHS1, GILP, GL2, GLB1, GLB3, GlcNAc1pUT1, GLL22, GLR1.4, GLT1, GLYI4, GMI1, GNL1, GNL2, GolS10, GolS5, GOS11, GP ALPHA 1, GPAT1, GPAT4, GPAT6, GPRI1,
GPX1, GRF10, GRF11, GRF2, GRF6, GRIK1, GSL1, GSL8, GSR2, GSTF5, GSTF7, GSTL3, GSTU1, GSTU14, GT-1, GT13, GUN1, GUS1, HA4, HAK5, HAM3, HAT2, HB-2, HB-3, HB1,
HB2, HB22, HB52, HBT, HCF243, HCS1, HDG1, HDG3, HDG4, HEMA3, HEMC, HEMD, HEME1, HINT3, HIPP21, HK2, HMG1, HMGB2, HMGS, HMT3, Hop1, HPR, HPT1, HPY2, HR4,
HSD5, HSFA2, HSFA6A, HSFA6B, HSL1, HSP1, HSP17.4, HSP17.6A, HSP70, HTA13, HVA22C, HVA22E, HVA22G, HXK1, I-2, IAMT1, IBR3, ICL, IDD1, IDD2, IDN2, IGPD, IMP4, INO80, INT1,
INT4, INV-E, IOS1, IPP2, IQD12, iqd2, IQD22, IQD28, IREG2, IRX3, ISA3, J11, J8, JAL22, JAL34, JMJ14, KAPP, KAT5, KCS5, KELP, KICP-02, KINESIN-12B, KNAT1, KNU, KT1,
KU70, KUF1, LACS1, LACS3, LAF1, LAP1, LAP5, LBD41, LBD7, LCR21, LCR24, LCR37, LCR44, LCR53, LCR56, LCR73, LCR8, LCR80, LDL2, LDL3, LEA, LETM1, LEW3, LFY, LHCA1,
LHCA2, LHCA4, Lhca6, LHCB2.1, LHCB2.2, LHCB3, LHCB4.1, LHCB4.2, LHCB4.3, LHCB5, LHCB6, LHT2, LigB, LIL3:2, LINC1, LNG2, LOG1, LOG7, LOJ, LON3, LOS1, LOX2, LOX3, LP1, LPA66,
LpxC3, LQY1, LRS1, LSD1, LSH4, LSM1A, LSM8, LSU2, LSU3, LTO1, LTP2, LTP5, LTP6, LUP5, LYK2, LYK5, LYM2, M10, MAC3B, MAF5, MAP2A, MAP70-5, MAPKKK14, MAPKKK16, MAPKKK6,
MAX2, MCC1, MCM2, MCM3, MDA1, MEB1, MED19A, MEE12, MEE13, MEE14, MEE27, MEE51, MEE53, MEE56, MEF21, MEF22, MEI1, MEKK3, MEO, MES8, Mfl1, MFP1, MGL, MGT10, MGT6,
MHX, MIOX2, MIOX4, MIR156a, MIR156e, MIR156f, MIR157b, MIR159b, MIR319b, MIR390a, MIR391, MIR399c, MIR404, MIR418, MIR774a, MIR833a, MIR848, MIR859, MIR861, MIR865, MIR869, MKK9, ML1, ML4, MLH1,
MLP31, MLP329, MLP43, MLS, MMT, MNP, MORF3, MPK14, MPK16, MPK17, MPK19, MPK20, MPK7, MPL1, MRD1, MRL7, MRU1, MS2, MSRA5, MT1B, MT1C, MTHFR1, mtHsc70-1, mtLPD1, MYB116,
MYB20, MYB21, MYB22, MYB24, MYB27, MYB30, MYB3R-5, MYB48, MYB53, MYB57, MYB64, MYB78, MYB79, MYB82, MYBL2, NAC007, NAC044, NAC046, NAC052, NAC063, NAC088, NAC089, NAC13, NAC6, NAI1,
NAM, NAP, NAP5, NAS3, NATA1, NCED2, NCED9, NDB4, NdhL, NDL1, NDPK2, NEK2, NF-YA10, NF-YA8, NF-YB3, NF-YC1, NF-YC10, NF-YC12, NF-YC4, NF-YC7, NF-YC9, NFS1, NFXL2, NHL12, NHO1,
NiaP, NIC1, NIP1;2, NIP2, NIT4, NOV, NPU, NRP1, NRPA2, NRPB7, NRPB9B, NRT1.8, NSH3, NTMC2T6.2, NUDT11, NUDT17, NUDT20, NUDT21, NUDT8, NUDX27, OASB, OCT2, OCT4, OEP16-3, OEP37,
OEP80, OFP3, OHP2, OLI2, OPT9, ORC3, ORP3C, OSH1, OVA5, OVA6, OXP1, OXS3, OZF2, P5CS1, PAB7, PAH2, PAL4, PAM68, PAP85, PAPS3, PAT2, PBB1, PBC1, PBE1, PBP1,
PCK2, PCME, PCR1, PDE135, PDE334, PDE338, PDE340, PDF1.4, PDIL5-3, PDK, PERK10, PETE1, PEX11D, PEX13, PEX3-1, PFA-DSP3, PFD6, PFK6, PFT1, PGL1, PGLCT, PGLP2, PHB1, PHF1, PHOS34,
PHT1;9, PI4K GAMMA 4, PIF4, PIFI, PIL5, PIL6, PIN6, PIP2A, PIP2B, PIRL1, PIRL3, PIRL5, PK1B, PKT3, PLAT1, PLC5, PLDALPHA1, PLDDELTA, PLL5, PLPB, PLSP1, PMAT1, PMEAMT, PMH2, PMP22,
PMR6, PMT2, PNC2, PnsB3, PnsB4, PnsB5, PnsL1, PORA, PORB, PP2-A1, PP2-A11, PP2-A12, PP2-A13, PP2C74, PPa4, PPCK2, PPD1, PPD6, PPT2, PR4, PRA1.A3, PRA1.B3, PRA1.F4, PRA1.H, PRH75,
PRIN2, PRK, PRN, PRORP3, PRP40A, PRP40B, PRPL35, PRSL1, PRX52, PSAD-1, PSAD-2, PSAE-1, PSAF, PSAG, PSAH-1, PSAH2, PSAL, PSAN, PSB27, PSB28, PSBO1, PSBP-1, PSBP-2, PSBQ-2, PSBQA,
PSBR, PSBTN, PSBW, PSBX, PSBY, PSD, PSD2, PSF1, PSRP2, PSRP3/1, PSRP4, PSRP5, PSY1R, PTAC13, PTAC16, PTAC6, PTB3, PTR2, PTR5, PTR6, PUB19, PUB43, PUB49, PUB8, PUM15,
PUM23, PUM24, PUP1, PUP18, PUP2, PUP3, PUP6, PUR ALPHA-1, PUT4, PUX2, PUX5, PXN, PYK10, PYL10, PYL7, PYRD, QQS, QSOX1, RAB7A, RAB8, RABA4C, RABA6a, RABG3A, RABG3E, RABH1e,
RAD23D, RAD5, RALF1, RALFL12, RALFL22, RALFL29, RALFL30, RALFL4, RALFL9, RanBPM, RAP2.10, RAP2.2, RAV2, RBCS1A, RBCS2B, RBCS3B, RbcX1, RBK2, RBL, RBL1, RBOHD, RBP45B, RCA, RCE1, RCI2A,
RD20, RD21A, RD21B, RDM4, RECA1, REF4, REN1, REP, RER1B, RGLG2, RHD4, RHS8, RIC3, RID3, RIE1, RIN3, RIP5, RK3, RKD1, RKF3, RL2, RL5, RLK902, RLM1, RLP27,
RLP4, RLP54, RMA1, RMA2, RMA3, RNR1, ROC1, ROF1, ROP2, ROXY2, RPA2, RPB5D, RPL10B, RPL12-A, RPL15, RPL24, RPL27, RPL4, RPN13, RPS19, RPS5B, RR14, RR17, RR19, RR3,
RRA3, RSH3, RSZ21, RTFL10, RTFL12, RTFL14, RTFL19, RTFL21, RTFL7, RTL1, RUG3, RWA2, SAB, SAC52, SAMC2, SAMTL, SAPX, SAR1, SAUR15, SBP1, SBP3, SBT1.3, SCL13, SCL21, SCPL13,
scpl2, SCPL27, scpl30, SCRL12, SCRL5, SCRL7, SDC, SDE5, SDG20, SDG37, SDG4, SDH6, SDHAF2, SECE1, SEN1, SEOR1, SEP2, SERAT2;1, SERK4, SESA1, SESA5, SFP1, SFR2, SGP2, SGR9,
SHA1, SHH2, SHL1, SIG4, SIP1, SIS, SK12, SK2, SKIP1, SKIP2, SKIP6, sks5, sks8, SLD1, SLK1, SLT1, SmD3, SMP1, SMU2, SNG1, SNL3, SNOR37-2, SNRK2-8, SNRK2.1, SNRK2.10,
SOS5, SOUL-1, SPA2, SPDS3, SPP1, SQE6, SRC2, SRF5, SSP, SSR16, STI, STIPL1, STP1, STP2, STP4, STP6, STP9, STS, STY1, STY2, STY8, SUC1, SUC2, SUC9, SULA,
SULTR2;1, SULTR3;5, SULTR4;2, SUO, SUS1, SUV2, SUVH2, SUVH7, SVL2, SWEET8, SYN3, SYP112, SYP131, SYP21, SYP23, TAF12, TAFII15, TAPX, TAR1, TASIR-ARF, TBL12, TBL20, TBL36, TBL5, TBL7,
TBL8, TBP1, TCH4, TCL2, TDT, TED4, TEM1, TES, TET8, TFIIS, TGA9, TGH, THA2, THFS, THIC, THM1, THY-1, TI1, Tic22-III, Tic32-IVa, TIM9, TIP2;2, TLP-3, TLP1, TLP2,
TLP7, TLP8, TLP9, TNO1, TO1, TOM20-1, TON1B, TOP1ALPHA, TPP2, TPR12, TPS04, TPS10, TPS12, TPS13, TPS2, TPS4, TPS8, TPS9, TPX1, TPX2, TRA2, TRANS11, TRB2, TRFL7, TRM11,
TRM3, TRM8, TRXF2, TRZ4, TSD2, TTG1, TTL3, TTN5, TUA2, TUA5, TUB8, Tudor1, U2.5, U4.2, U6-29, UBC28, UBC35, UBC5, UBC6, UBC8, UBP1, UBP12, UBP22, UBQ1, UBQ10,
UBQ11, UCH3, UGD1, UGD2, UGE1, UGE3, UGT71B6, UGT75B2, UGT76C2, UGT78D2, UMAMIT10, UMAMIT13, UMAMIT16-psi, UMAMIT19, UMAMIT23, UMAMIT33, UMAMIT38, UMAMIT46, UMAMIT6, UNE1, UPB1, UPF3, UPL2, UPL5, UPS1,
UTR1, UVR8, VAG2, VEL1, VIIIA, VOZ2, VPS2.2, VPS24.1, VPS25, VRN2, VSR1, WAKL5, WAKL6, WCRKC1, WIH1, WIH2, WIN1, WNK7, WNK9, WOX5, WOX7, WRKY13, WRKY18, WRKY22, WRKY31,
WRKY32, WRKY35, WRKY39, WRKY42, WRKY46, WRKY51, WRKY6, WRKY61, WRKY62, WRKY65, WRKY69, WRKY70, WRKY75, XEG113, XERO1, XID, XK-2, XRN3, XRN4, XSP1, XTH11, XTH2, XTH31, XXT4, YLS8,
YSL5, YUC2, YUC5, YUC6, YY1, ZAT7, ZF2, ZFP1, ZFWD1, ZIF1, ZIP10, ZIP12, ZIP8, ZW18

Family: MYBrelated
Product: myb-like transcription factor family protein
GEO sample: GSM1925500
